Organism: Caenorhabditis elegans
Source: Gene Ontology annotations
Aspect: cellular component
Evidence codes: IBA biological aspect of ancestor; IDA direct assay

Genes annotated directly (7):
- puf-8 (PUM-HD domain-containing protein): located in, IDA PMID:23444359
- hpl-2 (Chromobox protein homolog hpl-2): located in, IDA PMID:21116703
- ncbp-2: located in, IDA PMID:23444359
- tcer-1 (Transcription elongation regulator 1;WW domain-containing protein): located in, IDA PMID:23444359
- lmn-1 (Lamin-1): located in, IDA PMID:11071918
- fog-3 (Anti-proliferative protein domain-containing protein): located in, IDA PMID:26564160
- emb-30 (Abnormal embryogenesis protein 30): is active in, IBA

Further genes annotated to more specific terms (13):
glb-26, ifa-1, ifa-3, ifa-4, ifb-1, ifb-2, ifc-1, ifc-2, ifd-1, ifd-2, ifp-1, mua-6, set-25

GO term: nuclear periphery
The portion of the nuclear lumen proximal to the inner nuclear membrane.
Identifier: GO:0034399
Parent terms: is a cellular anatomical structure; part of nuclear lumen
Child terms with annotated genes: nuclear lamina (14)
